# transferase activity, transferring glycosyl groups

Organism: Homo sapiens
Source: Harmonizome dataset GO Molecular Function Annotations 2015
Set type: molecular function

Catalysis of the transfer of a glycosyl group from one compound (donor) to another (acceptor). (Gene Ontology, GO_0016757)

Genes (266):
A3GALT2, A4GALT, A4GNT, ABO, AGL, ALG1, ALG10, ALG10B, ALG11, ALG12, ALG13, ALG1L1P, ALG1L2, ALG2, ALG3, ALG5, ALG6, ALG8, ALG9, APRT, ART1, ART3, ART4, ART5, B3GALNT1,
B3GALNT2, B3GALT1, B3GALT2, B3GALT4, B3GALT5, B3GALT6, B3GAT1, B3GAT2, B3GAT3, B3GLCT, B3GNT1, B3GNT2, B3GNT3, B3GNT4, B3GNT5, B3GNT6, B3GNT7, B3GNT8, B3GNT9, B4GALNT1, B4GALNT2, B4GALNT3, B4GALNT4, B4GALT1, B4GALT2,
B4GALT3, B4GALT4, B4GALT5, B4GALT6, B4GALT7, C1GALT1, C1GALT1C1, CCDC126, CHPF, CHPF2, CHSY1, CHSY3, CLASP2, COLGALT1, COLGALT2, CSGALNACT1, CSGALNACT2, DAD1, DDOST, DNPH1, DPAGT1, DPM1, DPM2, DPM3, DPY19L1,
DPY19L2, DPY19L3, DPY19L4, EOGT, EXT1, EXT2, EXTL1, EXTL2, EXTL3, FUT1, FUT2, FUT3, FUT4, FUT5, FUT6, FUT7, FUT8, FUT9, GALNT1, GALNT10, GALNT11, GALNT12, GALNT13, GALNT14, GALNT15,
GALNT16, GALNT17, GALNT18, GALNT2, GALNT3, GALNT5, GALNT6, GALNT7, GALNT8, GALNT9, GALNTL5, GALNTL6, GBE1, GBGT1, GCNT1, GCNT2, GCNT3, GCNT4, GCNT7, GDPGP1, GLT1D1, GLT6D1, GLT8D1, GLT8D2, GXYLT1,
GXYLT2, GYG1, GYG2, GYS1, GYS2, HAS1, HAS2, HAS3, HPRT1, HYAL1, LALBA, LARGE1, LARGE2, LFNG, MFNG, MGAT1, MGAT2, MGAT3, MGAT4A, MGAT4B, MGAT4C, MGAT4D, MGAT5, MGAT5B, MTAP,
NAMPT, NAPRT, OGT, OSTC, PARP1, PARP10, PARP11, PARP12, PARP14, PARP15, PARP16, PARP2, PARP3, PARP4, PARP6, PARP8, PARP9, PIGA, PIGB, PIGC, PIGH, PIGM, PIGP, PIGQ, PIGV,
PIGZ, PLOD3, PNP, POC1B-GALNT4, POFUT1, POFUT2, POFUT3, POFUT4, POGLUT1, POMGNT1, POMGNT2, POMT1, POMT2, PPAT, PRTFDC1, PYGB, PYGL, PYGM, QPRT, QTGAL, QTMAN, QTRT1, QTRT2, RFNG, RPN1,
RPN2, SDF2, SIRT1, SIRT2, SIRT3, SIRT4, SIRT5, SIRT6, ST3GAL1, ST3GAL2, ST3GAL3, ST3GAL4, ST3GAL5, ST3GAL6, ST6GAL1, ST6GAL2, ST6GALNAC1, ST6GALNAC2, ST6GALNAC3, ST6GALNAC4, ST6GALNAC5, ST6GALNAC6, ST8SIA1, ST8SIA2, ST8SIA3,
ST8SIA4, ST8SIA5, ST8SIA6, STT3A, STT3B, TIPARP, TNKS, TNKS2, TUSC3, TYMP, UGCG, UGGT1, UGGT2, UGT1A1, UGT1A10, UGT1A3, UGT1A4, UGT1A5, UGT1A6, UGT1A7, UGT1A8, UGT1A9, UGT2A3, UGT2B10, UGT2B11,
UGT2B15, UGT2B17, UGT2B28, UGT2B4, UGT2B7, UGT3A1, UGT3A2, UGT8, UMPS, UPP1, UPP2, WDFY3, XXYLT1, XYLT1, XYLT2, ZC3HAV1

Link: http://amigo.geneontology.org/amigo/term/GO:0016757
